microRNA set: cardioblast differentiation (GO:0010002)
Species: Rattus norvegicus
Database: miEAA, GO Annotations indirect mature

microRNAs (1):
rno-miR-200a-3p
